amelogenesis imperfecta type 1G
Danio rerio, Alliance of Genome Resources disease annotations

An amelogenesis imperfecta that has material basis in homozygous or compound heterozygous mutation in the FAM20A gene on chromosome 17q24.

Identifier: DOID:0110066
Synonyms: absent enamel, nephrocalcinosis and apparently normal calcium metabolism; AI1G; AIGFS; amelogenesis imperfecta and gingival fibromatosis syndrome; amelogenesis imperfecta, hypoplastic, with nephrocalcinosis; amelogenesis imperfecta-nephrocalcinosis
Parent terms: is a autosomal recessive disease; is a nephrocalcinosis; is a amelogenesis imperfecta
Evidence codes: IEA electronic annotation

Associated genes (1):
- fam20a (FAM20A golgi associated secretory pathway pseudokinase): implicated via orthology, IEA based on FAM20A (Hsa)
